Organism: Macaca mulatta
Source: Gene Ontology annotations
Aspect: biological process
Evidence codes: IBA biological aspect of ancestor; IEA electronic annotation

Genes annotated directly (3):
- SLC66A1 (solute carrier family 66 member 1): involved in, IBA; IEA
- SLC66A1L (solute carrier family 66 member 1 like): involved in, IBA
- TMEM44 (transmembrane protein 44): involved in, IBA

Genes annotated directly: involved in, IEA (10):
CLN3, SLC25A2, SLC25A29, SLC38A4, SLC38A9, SLC7A1, SLC7A2, SLC7A5, SLC7A6, SLC7A7

Further genes annotated to more specific terms (3):
- SLC7A3 (solute carrier family 7 member 3)
- SLC47A1 (solute carrier family 47 member 1)
- SLC22A2 (solute carrier family 22 member 2)

GO term: L-arginine transmembrane transport
The directed movement of L-arginine across a membrane.
Identifier: GO:1903826
Parent terms: is a L-alpha-amino acid transmembrane transport; is a basic amino acid transmembrane transport
Child terms with annotated genes: L-arginine import across plasma membrane (5)
